Organism: Homo sapiens
Source: miEAA, miRPathDB GO Biological process mature

microRNAs (2):
hsa-miR-149-5p hsa-miR-221-3p

microRNA set: positive regulation of spindle assembly
